# Flatfoot

Organism: Rattus norvegicus
Source: Rat Genome Database disease ontology annotations
Evidence codes: ISO sequence orthology

A foot anomaly in which one or more of the arches of the foot have flattened out.

Genes annotated directly (154):
- Cul4b: ISO from ClinVar PMID:17236139
- Rac1: ISO from ClinVar PMID:25741868
- Fbn2: ISO from ClinVar PMID:28492532
- Smarca4: ISO from ClinVar PMID:25741868
- Galns: ISO from ClinVar PMID:15235041
- Nsd2 (nuclear receptor binding SET domain protein 2): ISO from ClinVar PMID:25741868
- Nono: ISO from ClinVar PMID:25741868
- Naa10: ISO from ClinVar PMID:25741868
- Clcn4: ISO from ClinVar PMID:25741868
- Cacna1a (calcium voltage-gated channel subunit alpha1 A): ISO from ClinVar PMID:25741868
- Tgfb3 (transforming growth factor, beta 3): ISO from ClinVar PMID:25741868
- Cltc: ISO from ClinVar PMID:19344873
- Snapc4 (small nuclear RNA activating complex, polypeptide 4): ISO from ClinVar PMID:36965478
- Slc34a3: ISO from ClinVar PMID:16358214
- Lmbrd2 (LMBR1 domain containing 2): ISO from ClinVar PMID:25741868
- Deaf1: ISO from ClinVar PMID:25741868
- Atp5f1a: ISO from ClinVar PMID:23599390
- Sos1: ISO from ClinVar PMID:17143285
- Brwd3: ISO from ClinVar PMID:25741868
- Tubb5: ISO from ClinVar PMID:25741868
- Col2a1 (collagen type II alpha 1 chain): ISO from ClinVar PMID:10745044
- Grin2a: ISO from ClinVar PMID:26467025
- Slc2a10: ISO from ClinVar PMID:16550171
- Col1a1: ISO from ClinVar PMID:21488280
- Chd8: ISO from ClinVar PMID:25741868
- Ankrd17: ISO from ClinVar PMID:25741868
- Kdm6b: ISO from ClinVar PMID:25741868
- Gnb1: ISO from ClinVar PMID:25741868
- Ophn1: ISO from ClinVar PMID:25741868
- Eif2ak2: ISO from ClinVar PMID:25741868
- Satb2: ISO from ClinVar PMID:24884844
- Frem2: ISO from ClinVar PMID:25741868
- Jag1: ISO from ClinVar PMID:25741868
- Trio (trio Rho guanine nucleotide exchange factor): ISO from ClinVar PMID:25741868
- Tnni2: ISO from ClinVar PMID:12592607
- Fn1: ISO from ClinVar PMID:25741868
- Col5a2: ISO from ClinVar PMID:25741868
- Eln: ISO from ClinVar PMID:10190538
- Sin3a: ISO from ClinVar PMID:28492532
- Syngap1: ISO from ClinVar PMID:25741868
- Lrp2: ISO from ClinVar PMID:25741868
- Pus7: ISO from ClinVar PMID:25741868
- Wdr19: ISO from ClinVar PMID:23683095
- Dhdds (dehydrodolichyl diphosphate synthase subunit): ISO from ClinVar PMID:25741868
- Cdh23: ISO from ClinVar PMID:18429043
- Grin1: ISO from ClinVar PMID:28492532
- Tgfbr2: ISO from ClinVar PMID:25741868
- Krt9: ISO from ClinVar PMID:22262370
- Ankrd11: ISO from ClinVar PMID:25741868
- Trmu: ISO from ClinVar PMID:19732863
- Slc20a2: ISO from ClinVar PMID:25741868
- Map2k2: ISO from ClinVar PMID:17366577
- Kmt2d: ISO from ClinVar PMID:22126750
- Kdm6a (lysine demethylase 6A): ISO from ClinVar PMID:23076834
- Gnas: ISO from ClinVar PMID:11784876
- Dync1h1: ISO from ClinVar PMID:25741868
- Nbas: ISO from ClinVar PMID:25741868
- Cpt2: ISO from ClinVar PMID:10090476
- Hoxd10: ISO from CTD PMID:15146389
- Tra2b: ISO from ClinVar PMID:25741868
- Wfs1: ISO from ClinVar PMID:11709537
- Vps13b: ISO from ClinVar PMID:15141358
- Tcf4: ISO from ClinVar PMID:25741868
- Otx2: ISO from ClinVar PMID:22715480
- Chrng: ISO from ClinVar PMID:16826520
- Tbl1xr1: ISO from ClinVar PMID:28492532
- Gli3: ISO from ClinVar PMID:20672375
- Cacna1g: ISO from ClinVar PMID:28492532
- Atp13a2: ISO from ClinVar PMID:25741868
- Dok7: ISO from ClinVar PMID:16794080
- Sms: ISO from ClinVar PMID:25741868
- Dhx36: ISO from ClinVar PMID:25741868
- Kif4a: ISO from ClinVar PMID:25741868
- Padi3: ISO from ClinVar PMID:25741868
- Kras: ISO from ClinVar PMID:25741868
- Tubb4a (tubulin, beta 4A class IVa): ISO from ClinVar PMID:22791712
- Ptpn11: ISO from ClinVar PMID:11704759
- Polg: ISO from ClinVar PMID:26467025
- Adsl: ISO from ClinVar PMID:10090474
- Kcna1: ISO from ClinVar PMID:28492532
- Col4a1: ISO from ClinVar PMID:3691802
- Kmt2a: ISO from ClinVar PMID:25741868
- Fbn1: ISO from ClinVar PMID:11826022
- Tonsl: ISO from ClinVar PMID:25741868
- Wwc3: ISO from ClinVar PMID:25741868
- Eftud2: ISO from ClinVar PMID:25741868
- Ash1l (ASH1 like histone lysine methyltransferase): ISO from ClinVar PMID:25741868
- Rac3: ISO from ClinVar PMID:25741868
- Sptan1: ISO from ClinVar PMID:25741868
- Wac: ISO from ClinVar PMID:25741868
- Pik3ca: ISO from ClinVar PMID:25741868
- Zmynd11: ISO from ClinVar PMID:25741868
- Nsd1: ISO from ClinVar PMID:15452385
- Ddx3x: ISO from ClinVar PMID:25741868
- Megf10: ISO from ClinVar PMID:25741868
- Rnu4-2: ISO from ClinVar PMID:25741868
- Carm1: ISO from ClinVar PMID:25741868
- Arvcf: ISO from ClinVar PMID:25741868
- Chd2: ISO from ClinVar PMID:23708187
- Hars1: ISO from ClinVar PMID:25741868
- Tango2: ISO from ClinVar PMID:25741868
- Actl6a: ISO from ClinVar PMID:25741868
- Syn1: ISO from ClinVar PMID:15071120
- Rps6ka3: ISO from ClinVar PMID:25741868
- Mthfr: ISO from ClinVar PMID:25741868
- Chd3: ISO from ClinVar PMID:25741868
- Dnm2: ISO from ClinVar PMID:16227997
- Asxl3: ISO from ClinVar PMID:25741868
- Gatad2b (GATA zinc finger domain containing 2B): ISO from ClinVar PMID:25741868
- Trps1: ISO from ClinVar PMID:26113321
- Mvk: ISO from ClinVar PMID:10369261
- Lmna: ISO from ClinVar PMID:25741868
- Hspg2: ISO from ClinVar PMID:27521129
- Pcdh19: ISO from ClinVar PMID:21053371
- Huwe1: ISO from ClinVar PMID:25741868
- Pura (purine rich element binding protein A): ISO from ClinVar PMID:25741868
- Atrx: ISO from ClinVar PMID:10995512
- Fra10ac1: ISO from ClinVar PMID:25741868
- Trpv4 (transient receptor potential cation channel, subfamily V, member 4): ISO from ClinVar PMID:15152081
- Sox5 (SRY-box transcription factor 5): ISO from ClinVar PMID:25741868
- Actb (actin, beta): ISO from ClinVar PMID:25741868
- Ptch1: ISO from ClinVar PMID:25637381
- Ctsk: ISO from ClinVar PMID:10074491
- Crebbp: ISO from ClinVar PMID:25741868
- Nus1: ISO from ClinVar PMID:25741868
- Tgfbr1: ISO from ClinVar PMID:10025408
- Hnrnpk: ISO from ClinVar PMID:25741868
- Mecp2: ISO from ClinVar PMID:10767337
- Psmc5: ISO from ClinVar PMID:25741868
- Tbx19: ISO from ClinVar PMID:25741868
- Myh3: ISO from ClinVar PMID:16642020
- Nr2f1: ISO from ClinVar PMID:28492532
- Tbck: ISO from ClinVar PMID:16199547
- Sdha: ISO from ClinVar PMID:20484225
- Map2k1: ISO from ClinVar PMID:12370306
- Mtor: ISO from ClinVar PMID:23636326
- Slc39a13: ISO from ClinVar PMID:25741868
- Arid1a: ISO from ClinVar PMID:28492532
- Myh7: ISO from ClinVar PMID:25741868
- Atp1a3: ISO from ClinVar PMID:14499619
- Adnp: ISO from ClinVar PMID:24531329
- Lama1: ISO from ClinVar PMID:25741868
- Mfn2: ISO from ClinVar PMID:18316077
- Nexmif: ISO from ClinVar PMID:25741868
- Ppm1d (protein phosphatase, Mg2+/Mn2+ dependent, 1D): ISO from ClinVar PMID:25741868
- Arid1b: ISO from ClinVar PMID:25674384
- Setd5: ISO from ClinVar PMID:25741868
- Magel2: ISO from ClinVar PMID:25473036
- Zfp592: ISO from ClinVar PMID:25741868
- Efemp1: ISO from ClinVar PMID:25741868
- Med12: ISO from ClinVar PMID:25741868
- Sim1: ISO from ClinVar PMID:25741868
- Spop: ISO from ClinVar PMID:25741868
- Spg11: ISO from ClinVar PMID:19105190

Genes annotated directly: ISO from ClinVar (24):
- Piezo2 (piezo-type mechanosensitive ion channel component 2)
- Map2 (microtubule-associated protein 2)
- Smad3 (SMAD family member 3)
- Bcl11a (BCL11 transcription factor A)
- Ebf3 (EBF transcription factor 3)
- Set (Set nuclear proto-oncogene)
- Puf60 (poly-U binding splicing factor 60)
- Dnmt3a (DNA methyltransferase 3 alpha)
- Adar (adenosine deaminase, RNA-specific)
- Kdm5b (lysine demethylase 5B)
- Tcf20 (transcription factor 20)
- Smarca5 (SNF2 related chromatin remodeling ATPase 5)
- Mboat7 (membrane bound acylglycerophosphatidylinositol O-acyltransferase MBOAT7)
- Snrnp200 (small nuclear ribonucleoprotein U5 subunit 200)
- Igf1r (insulin-like growth factor 1 receptor)
- Stag2 (STAG2 cohesin complex component)
- Lins1 (lines homolog 1)
- Scaper (S-phase cyclin A-associated protein in the ER)
- Eif5a (eukaryotic translation initiation factor 5A)
- Hecw2 (HECT, C2 and WW domain containing E3 ubiquitin protein ligase 2)
- Slc17a5 (solute carrier family 17 member 5)
- Zdhhc9 (zDHHC palmitoyltransferase 9)
- Cic (capicua transcriptional repressor)
- Flna (filamin A)

Identifier: DOID:9007573
Synonyms: acquired adult flatfoot deformity; CALCANEOVALGUS DEFORMITY; Convex Foot; Convex Pes Valgus; Flat Feet; Flatfeet
Parent terms: is a Talipes
